NEURODEVELOPMENTAL DISORDER WITH ABSENT LANGUAGE AND VARIABLE SEIZURES
Rattus norvegicus, Rat Genome Database disease ontology annotations

Identifier: DOID:9001367
Synonyms: ITO-RAYMOND SYNDROME; NEDALVS; WASF1-RELATED CONDITION; WASF1-RELATED NEURODEVELOPMENTAL DISORDER
Parent terms: is a epilepsy; is a Neurodevelopmental Disorders; is a language disorder
Evidence codes: ISO sequence orthology

Genes annotated directly (1):
- Wasf1 (WASP family member 1): ISO from OMIM; ISO from ClinVar PMID:25741868
